Large face
Homo sapiens, DisGeNET, all sources

UMLS: C2748652
Class: Finding

Score 0.1 to 0.3 (11):
AGA, FLII, HRAS, IDUA, PEX13, RMRP, CRLF1, DEAF1, RAI1, IQSEC2, CLCF1
